Disease: hemosiderosis
Species: Xenopus laevis
Database: Alliance of Genome Resources disease annotations
Description: An iron metabolism disease that has material basis in an accumulation of hemosiderin, an iron-storage complex, resulting in iron overload.
Identifier: DOID:12119
Synonyms: haemosiderosis; hemosideroses
Parent terms: is a Iron Overload
Child terms with annotated genes: GRACILE syndrome (1)
Evidence codes: IEA electronic annotation

Associated genes (1):
- cp.L (ceruloplasmin (ferroxidase) L homeolog): implicated via orthology, IEA based on CP (Hsa)

Further genes annotated to more specific terms (1):
bcs1l.L
